Geomys bursarius: curated Gene Ontology annotations
Source: UniProt-GOA
Evidence codes: ISS sequence or structural similarity

cytochrome-c oxidase activity (molecular function, GO:0004129)
- MT-CO2 (Cytochrome c oxidase subunit 2): enables, ISS; contributes to, ISS

mitochondrial inner membrane (cellular component, GO:0005743)
- MT-CO2: located in, ISS

respiratory chain complex IV (cellular component, GO:0045277)
- MT-CO2: part of, ISS
